regulation of nuclear division
Arabidopsis thaliana, Gene Ontology annotations

Any process that modulates the frequency, rate or extent of nuclear division, the partitioning of the nucleus and its genetic information.

Identifier: GO:0051783
Parent terms: is a regulation of organelle organization
Regulates: regulates nuclear division
Child terms with annotated genes: regulation of mitotic nuclear division (20); regulation of meiotic nuclear division (15); negative regulation of nuclear division (17); positive regulation of nuclear division (11)
Aspect: biological process
Evidence codes: IEA electronic annotation; IMP mutant phenotype

Genes annotated directly (3):
- UVI4-LIKE (UV-B-insensitive 4-like protein): involved in, IEA
- RBR1 (retinoblastoma-related 1): acts upstream of or within, IMP PMID:15201912
- UVI4 (uv-b-insensitive 4): involved in, IEA

Further genes annotated to more specific terms (31):
AT1G12790, AT1G06590, AT2G20635, APC11, BUB3.2, ML5, PPK1, MAD1, ASY1, APC8, SIM, ML3, APC6, MSH2, SOG1, AT4G24710, ATZW10, ML4, MAD2, FANCM, AT1G69400, ML2, AT3G27120, AT1G04650, APC7,
BUBR1, AT5G26640, CDC2, AT5G63135, AT5G05510, BUB3.1
